Experiment (factor, PMID, method, cell type, species): ESR2 21235772 CHIPSEQ MCF7 HUMAN
Species: Homo sapiens
Database: ChEA3, literature ChIP-seq library
Content: genes bound by the factor in one published ChIP-seq study

Putative targets (396):
ABAT, ABCC5, ABHD2, ABHD8, ABTB3, ACAD10, ACER3, ACOT4, ACOX3, ADGRE5, ADORA1, AFAP1L2, AGAP11, AGO2, AKAP1, AKR1C2, ANGPTL4, ANK3, ANKRD1, ANKRD13D, ANKRD23, ANKRD33, ARHGEF16, ARID4B, ARRB1,
ARRDC2, ASPSCR1, ATG16L2, ATP1B1, ATP2C2, ATP6V0A4, ATP6V0E1, ATP6V1C2, ATXN1, B3GALT4, B4GALT1, BACE1, BAG1, BANP, BARD1, BASP1-AS1, BATF, BCAM, BCL2, BCL3, BCL9L, BDKRB2, BICDL2, BMF, BMP7,
C1QTNF6, CA12, CALCR, CALML5, CAMK2G, CAP2, CAPN5, CAPN8, CCDC74A, CCDC92, CCN5, CCNP, CCPG1, CD55, CD82, CD9, CDC34, CDH1, CDH10, CDH3, CDK6, CEBPA, CELSR2, CEMIP, CGN,
CHD9, CHPT1, CHSY1, CLCF1, CLDN23, CLDN9, CRISPLD2, CROT, CSRNP1, CSRP1, CTNND2, CTSD, CYB5A, CYP1A1, CYP1B1, DCAF4, DCDC2, DDX21, DDX47, DENND2C, DENND2D, DEPTOR, DHRS2, DHRS3, DIO1,
DIP2C, DLL1, DNAAF1, DNAAF19, DNAJB6, DOCK1, DOCK8, DOK7, DOP1B, DSCAM, EDC3, EDN1, EFHD1, EFNA1, EFR3B, ELF3, ENC1, ENTPD3, ENTPD8, EPHA2, EPS15L1, ERC2, ESR2, FAM174B, FAM234B,
FCAR, FKBP4, FLNB, FLVCR2, FREM2, FUT4, FXR1, FXYD3, GAB2, GALNT16, GDF15, GDPD3, GFRA1, GLA, GNA14, GPR37L1, GPRC5A, GPRC5C, GPSM1, GRAMD1A, GRB10, GREB1, GREB1L, GSTM3, GTF2IRD1,
H19, HCAR1, HEG1, HES1, HEY1, HIPK2, HK1, HOMER2, HOXC13, HPDL, HS6ST2, HSPA4, HSPB8, IER2, IER3, IFT122, IGDCC3, IGFBP4, IGFL1, IGSF9, IL17RB, INSIG2, IRS1, IRS2, ISG20,
ITGA5, JAK2, JPH3, JUNB, KANK1, KCNK1, KCNMA1, KEAP1, KHDC4, KLF9, KLHDC9, KRT13, KRT15, KYNU, LAMC1, LATS2, LCP1, LDHD, LMCD1, LRIG1, LRRC8D, MACF1, MAOA, MARCKS, MB,
MBNL2, MBOAT1, MCCC2, METTL2A, MICB, MID1IP1, MIDN, MITF, MREG, MTCP1, MTRR, MX1, MYB, MYC, MYEOV, MYH9, MYPN, N4BP3, NANS, NAV2, NBEA, NBPF1, NDRG1, NFIC, NHS,
NKD2, NOCT, NOP16, NOTCH3, NPAS3, NPNT, NRIP1, NT5C2, NUAK1, OGFR, OPA3, OPRL1, OSBPL7, P2RY6, P3H4, PACSIN1, PALM, PARM1, PCSK6, PCTP, PDLIM1, PDZK1, PFKFB3, PHLDB1, PIAS3,
PIAS4, PID1, PIGB, PIP4K2A, PITPNC1, PKIB, PKNOX1, PLAAT3, PLAC1, PLCG2, PLEKHF1, PLEKHF2, PLEKHN1, PLOD2, PLPP3, PNPLA7, PODXL, PPFIBP2, PPL, PPP2R2C, PRKCD, PRKRIP1, PRPS1, PRRT2, PSTPIP2,
PTGER3, PTGES, PTP4A2, PTRH1, PVT1, QSOX1, RAB15, RAB26, RAB37, RAB4B, RAD54B, RALGDS, RAPGEFL1, RASA3, RASEF, RCAN1, RET, RHOB, RHOBTB3, RHPN2, RIMS3, RIPK4, RNF170, RPL13, RPL23AP42,
RUSC2, S100P, S1PR3, SASH1, SDCBP, SEC14L2, SELENOT, SEMA3B, SEMA3E, SERPINA3, SFXN2, SGK1, SGK3, SH3BP4, SHANK2, SHROOM2, SIDT2, SIGIRR, SIK1, SLC16A6, SLC19A1, SLC22A23, SLC29A1, SLC2A1, SLC2A10,
SLC37A3, SLC7A5, SLC9A2, SLCO2A1, SLITRK4, SMARCA2, SNX29, SOCS3, SOX13, SOX18, SOX3, SOX9, SPATS2, SPIRE2, SPTBN2, SQSTM1, SRPK1, ST3GAL1, STC2, SULT2B1, SVIL, SYBU, TAX1BP3, TCF12, TDRD1,
TFAP2C, TFF1, TGFB2, TGFBRAP1, TGM2, THBS1, TIA1, TIPARP, TLN2, TMEM63A, TMEM79, TNFRSF12A, TNIP1, TNS3, TOM1L2, TOP1, TPD52L1, TRAK1, TSC22D3, TUFT1, UBTD1, UGDH, UNKL, USP10, VAMP5,
VASN, VAV2, VTCN1, VWF, WBP4, WFS1, WIPI1, WNT7B, WSB1, WWC3, WWP2, XBP1, ZBED4, ZCCHC8, ZCWPW1, ZNF217, ZNF365, ZNF385A, ZNF462, ZNF703, ZNF823
